GO0042622 photoreceptor outer segment membrane
Mus musculus, miEAA, miRWalk GO mature

microRNAs (7):
mmu-miR-122-5p, mmu-miR-136-5p, mmu-miR-324-3p, mmu-miR-34b-5p, mmu-miR-708-5p, mmu-miR-7b-5p, mmu-miR-9-5p
